# FLI1 (Fli-1 proto-oncogene, ETS transcription factor) (part 10 of 10)

Organism: Homo sapiens
Source: GTRD 20.06
Method: at least one ChIP-seq meta-cluster of the factor in the promoter, -1000 to +100 bp from the transcription start site

Bound genes, continued:
ENSG00000259096 ENSG00000260526 LOC124900430 ENSG00000278587 GPT2 ENSG00000253834 ABI2 FBXO36 BMP8B HS3ST4 UPK1B EIF4G1 ENSG00000282199 RPL6P20 ARIH2OS TMEM222 BMP1 ENSG00000237428 STARD4 MIR4686 ENSG00000259039 GFOD2 TRMT2B ENSG00000237557 LINC00881
UNC119B CCDC146 QRICH1 ENSG00000214796 BAZ2B NEK6 MT-TK ENSG00000256030 ENSG00000213234 AC090206.1 DLGAP1 FADS1 SLF1 EGFLAM ENSG00000178082 H2AC12 COQ8A RBM10 ATP6V1G2-DDX39B ENSG00000186047 ENSG00000223635 RCC2P4 AC027796.5 GCC2 ENSG00000259088
OXSM SLC16A10 GMPPB ENSG00000213786 RPS28P2 CDK11A EPHX4 ENSG00000251317 INPP4A ZNF16 LOC124900886 TRIM3 ENSG00000281348 AC074135.2 ENSG00000232203 ENSG00000237753 TNFRSF1B AL161645.1 RHEBL1 AC004584.1 AL021707.6 ZNF266 IL21R PHKG2 MIR4671
ALDH4A1 AMN1-AS1 EXOSC6 CNRIP1 AKR1B1 CCDC136 NTF3 NPC2 RNU5E-1 AC245884.1 KIF2B AP000355.1 CREB3L2-AS1 ENSG00000279469 ENSG00000230385 H1-8 TBCK LDHA UBXN4 CD96 ENSG00000258487 RUMY2 ENTREP2 ENSG00000224040 MT-ND6
FRMD6 ANKS1A SOWAHA GATM PAFAH1B3 SNORA77B LHX1-DT H3C9P AKT1S1 ENSG00000229782 KIF13B ENSG00000270069 OR2H4P ABCG1 RASL10A RPL21P125 MAX RPPH1-3P NGF CLDN1 SNORD15A UBE2O TM6SF1 MASCRNA GLDC
ENSG00000253182 ACOT11 RSU1 MIR151A ARID3A ENSG00000229715 TAGAP-AS1 YPEL4 MED19 RND3 ENSG00000227907 AL353651.1 SEC62 AL445307.1 KIF1B ENSG00000267518 ENSG00000283430 FAM107B KCNN2 LINC02259 LRCOL1 PAQR9 UBE2E3 ITGB3BP HNRNPA0
ST8SIA3 ENSG00000238065 PTBP3 CYB561 ENC1 ACAP1 TNFSF15 SMARCE1P5 LRRC37A3 CTHRC1 RCSD1 CA11 ENSG00000225795 BMAL2 ENSG00000242136 MLX FGF11 TAGLN2 LINC02851 MRGPRG-AS1 PLD1 ITGAL SIGLEC14 LINC02593 IFT74-AS1
ENSG00000233460 ENSG00000254780 BCL6B C14orf93 PSMD13 NRXN1 ENSG00000206828 LOC100507562 MIR548M TPRA1 TMEM274P EIF5 LRRN4CL SH2D2A TRMU KGD4 DENND6A-DT AGFG1 LOC105371083 CHM SULT1A1 WTIP LYRM2 ECM2 CST13P
AP001269.4 ENSG00000229167 DUS3L ARPIN POU2F2 IL12A-AS1 KRT39 ZNF3 CFAP157 PPP1R37 ZNHIT2 ENSG00000201533 INPP5A ENSG00000272146 MATN1-AS1 AC005614.1 ZBTB37 KATNAL1 ENSG00000250316 GPR78 BCAS2 NUP85 AC021594.2 VPS39 ENSG00000232807
RNU6-628P ENSG00000250391 CA7 CPLANE2 ENSG00000223749 NPAS1 AC104758.5 FAM86FP RN7SKP192 OR7E14P ENSG00000237317 DOCK5 HOXA11 TMEM238 CLEC3B RHPN1 AL136307.1 ENSG00000259338 CD36 ENSG00000257221 GAD2 ENSG00000234233 UNC13B LARP4B-DT PEX3
HBD CSRNP3 ENSG00000226886 PPWD1 CD300A ENSG00000224856 MGAT4B AL158832.1 MKRN1 USP34-DT ENSG00000261208 AP001972.4 ENSG00000214812 MAP3K7CL MIR34C MELTF ENSG00000257580 FAM168A ENSG00000227495 RTL8B BAZ2A AC069285.2 AC009961.1 B3GAT2 HOXD9
STK25 CRYGS SCRT1 RNF217-AS1 GALNT3 EDDM13 IP6K1 TAGAP ENSG00000250692 ENSG00000232121 MASTL KLHL29 ENSG00000274775 ENSG00000248456 ALDH3B2 VCF1 ENSG00000218676 RN7SKP185 CDKN2D SLAIN2 AL031186.1 RETSAT ENSG00000277496 EEF1A1P31 FTCD
NBPF1 TSPAN12 LIME1 AC022113.1 AC004870.4 HMGN1P33 AGER DNAJC2 LINC02212 SLC9D1 HYDIN MEF2A TNFAIP8 HAND2-AS1 AL049812.2 KLHL10 H2BC12 HOXA5 RPL10AP4 GCG CEACAM16-AS1 GLDN MAU2 ARL6IP1 RN7SL525P
LINC02056 RPSAP25 LINC01895 EIF4EBP3 CT70 CRB1 D2HGDH LPIN3 ZNF530 TPD52L3 PRKCH CTTNBP2NL RBFA ENSG00000251516 ENSG00000251348 RNF24 ENSG00000225813 CIMIP2B KRT23 NMD3 TOP1MT SPDEF ENSG00000280186 Z93930.2 ENSG00000236790
MIR106AHG GEMIN7 VAMP4 PPP4R3B AC005261.2 NCK1-DT PSMC2 LINC01460 ENSG00000264545 PRKG2 ENSG00000268279 ADAMTS7 EPHA3 ESF1 ENSG00000218048 MIR1255A AC009509.2 ASAP1 ENSG00000274884 TJAP1 RN7SL346P LOC107986277 AL512288.1 CDH4-AS2 ENSG00000274691
AZIN1 GREP1 ENSG00000262920 ENSG00000260664 GNPTAB SLC25A51P4 ENSG00000221081 STRBP KANK2 GNAI3 ENSG00000280852 ENSG00000236054 ENSG00000231516 ABHD5 VEGFB AL109614.1 ENSG00000224732 RGS20 LRP2BP-AS1 ENSG00000267552 EIF4E2 AC009486.1 MZB1 SEMA3G LTAP1
WFS1 ANKRD36B ENSG00000233975 PPP1R3C ZSWIM5 TEKT1 PHF1 RNF167 KHDRBS2 NCEH1 MCEMP1 ENSG00000261487 AC004839.2 AC006449.2 AKAP1 PPP2R1B IGHE LOC100131553 RAB26 BIRC7 SLC45A1 PROS1 PIAS2 ZNF8-ERVK3-1 RNU6-559P
TBPL1 FAUP4 ENSG00000237590 XK LINC01890 ENSG00000251464 ENSG00000255138 CIMIP1 AC126763.1 ZNF778 AL139384.2 AC005013.1 CHMP7 MRGPRX5P GNG2 IL1RN PHIP CRTC3 AC015802.4 MIR3065 CCDC117 AC018607.1 ZWINT RNVU1-14 RN7SL308P
AL121892.1 LINC02971 MKNK1 MAP7D1 LINC02914 AL139327.2 SLC35A3 ZNF502 MIR6809 GAS2L1 ENSG00000120341 ARID1B GRIK4 CDK5 RNU7-24P TAF3 TPM1 CA6 ENSG00000283602 ENKUR ABCC3 ENSG00000235351 AC017002.1 FCMR ENSG00000234784
ZBTB24 AC011257.1 ENSG00000228404 PPP2R5A ARFIP1 AL033384.1 LOC124903670 RTBDN ENSG00000229421 ENSG00000234159 GJA5 DUSP11 MMP20 PGAP3 PPP3CA-DT COA6 MTMR4 TAF1L NDUFB7 HDAC8 PXDN BRME1 AC009464.1 DAO RNA5SP237
CLCN4 ENSG00000280014 LINC01159 ENSG00000269533 CMBL HK1 CFAP68 LAP3 SLC66A1LP AC110716.1 AC005342.2 STX18-IT1 MIR203B ENSG00000229814 ENSG00000224260 LOC101930276 SPART-AS1 ENSG00000249407 TMEM11 BECN1 ENSG00000258777 AZGP1P2 ENSG00000274269 LINC01342 LINC00933
VBP1 TRIM51 RNA5SP218 EOMES RNF13 CDH7 AC022306.3 IPPK ENSG00000263326 NCBP3 ENSG00000256044 SIRT3 HEXB AL049597.2 ENSG00000231196 ACVR2B-AS1 RPS4Y1 CPA3 UROC1 CABCOCO1 CCNJL AC069148.1 TPMT PNN-AS1 ENSG00000229207
AC018690.1 AC012363.2 AC007881.3 SCIMP WARS2 FMO5 TRIM72 PM20D1 SOD2P1 SMIM10L1 BID LPCAT4 CLEC2L CFAP70 ULBP3 RAB3D TSPAN2 ENSG00000280139 ENSG00000203616 ENSG00000270846 ZNF284 ENSG00000266304 COSMOC ENSG00000243864 MIR6070
KDM7A-DT PHF5A PCDH19 PDPR2P REXO5 ENSG00000224086 FAM217B DGKQ MMRN2 ENSG00000260403 AC022034.4 GSAP ENSG00000220745 CAPNS1P1 PTGFRN AP002761.4 SNORA66 ENSG00000260352 AC026202.2 SNX27 AC062004.1 GUSBP1 RRAGA TMA7B STK32C
FAM8A1 AC131254.2 LOC124902860 TMEM268 FIRRM USP27X-DT AC007513.1 AC020558.1 ATP5MJ AL356740.2 ENSG00000280991 GRIA1 ENSG00000228695 UBA52 ARMCX6 AP001970.1 PYGO1 VWA7 CENPX FREM3 SERTAD3 HECTD2 BCL9 U2SURP HECA
CACTIN CHEK2P2 UMAD1 CTNNBIP1 MIR4281 LINC02037 POLQ NEO1 TAAR2 ENSG00000249773 FRG1 FGF18 NDUFA10 ENSG00000224637 WDTC1 CASP4LP ENSG00000213601 E2F6 AP005264.4 ENSG00000224097 ENSG00000229989 COL3A1 MIR5708 TAF9B AC002310.2
HSD17B14 ASAH2B EIF6 GPD2 FLRT2 AL050403.2 CACNG8 DAP-DT ENSG00000269859 FOCAD-AS1 RHBDL2 EPHB6 EXOSC8 CACNG1 PABPC4L IGLJ7 ATP5F1B TRHDE ENSG00000263787 ENSG00000234281 ERCC8 NELFCD AC008149.1 MANCR RNASE11
AC039056.2 ITSN2 LDHD AC091182.2 KRT17 ENSG00000250299 SNHG33 ADAM6 MIR548Z MED17 FOLH1 ENSG00000237236 MPDU1 RPSAP31 GPR3 NPPA ENSG00000280607 CCL25 RASA2 ENSG00000263212 MAP6D1 SLC15A1 ENSG00000272692 MIR4479 BET1L
RNU6ATAC32P DDX11L17 ENSG00000267168 ENSG00000235674 ST3GAL1 ZNF836 KCNN4 ZBTB20-AS1 TIGD1 ENSG00000280138 SYPL1 ENSG00000253196 ALPK1 ENSG00000174028 PCDHB1-AS1 ENSG00000248375 WDR11-DT PBX1 FUT5 ERAS ENSG00000280177 AC027290.1 VTRNA1-2 CCNI ENSG00000260382
SND1 GIT2 ENSG00000275468 FREY1 BCL2A1 EREG SPIN3 AC008737.3 IRGQ DAW1 ZNF214 ZNF652 CENPK RNLS HOOK3 MYO7B PDGFB AL008638.3 ENSG00000278039 TMEM254 MAN2A1 BCL11A RAB40C PIGL ENSG00000269588
MRPL20 AL590302.1 TSLIG1 AC025370.1 ENSG00000273004 QARS1 NHLRC1 GPD1 CHAC1 TMEM179B ST6GALNAC4P1 ENSG00000249410 LOC100420683 ERLN KIF18A NAT10 PTRH2 RBAK CYTIP MTND4P13 ENSG00000258476 TXNDC11 AC005609.2 AJ003147.2 BRCA2
ENSG00000254065 LGALSL SHISA7 GFM1 DCC RNU6-506P MIR4522 RNF144B VSTM1 CLK1 ENSG00000256028 MIR4322 MIR766 RN7SKP226 COQ6 LINC00635 AC099398.1 ENSG00000283332 EDN1 MYCL TARBP1 ARL15 ENSG00000277544 ATP5MK AC074138.1
ENSG00000227934 Z82196.2 RAB38 RPL37A-DT CFAP20 CPNE7 CCNC ZNF439 LOC105369908 AC135012.2 SH2D1B ERG28 ADAT1 ALYREF ATP5IF1 LL0XNC01-250H12.3 PPP5C SZRD1 RNA5SP408 RNU6-946P KF459542.1 FAM167A-AS1 SMG7-AS1 ENSG00000280671 PNKD
LINC01234 MADCAM1 ATP6V0E2-AS1 HOXB3 CAMK2N1 FHAD1-AS1 LEPROT SH3GL3 COXFA4L2 ENSG00000226564 ARNT2-DT SPNS1 EIF2A CYP27A1 RAB1B MIR3621 CNTN1 MIR572 FEM1C HDIP1 MAP3K21 SUPT7L RN7SL371P EPSTI1 AC005841.1
FBXO43 SNORD114-14 DEXI MRPL37 ENSG00000225347 CMTM1 SMAD3 ENSG00000279446 NEMF ENSG00000258592 SMARCC2 TBC1D17 PLK4 AL353593.1 ARRDC3-AS1 KIFAP3 AC018953.1 GNG5B AL358473.1 MRPL18 HYPK ERBB3 CHCHD5 MIR449B LOC391711
IGLV7-46 DOCK6 ENSG00000278999 SRP19 NDUFB5 LINC01266 SNORD77B PDE4D MTND4LP9 BOD1L2 KIRREL3-AS3 VMO1 ZNF248 LGALS4 CLP1 CMTM8 ATF7-NPFF UHMK1 RPL28P2 TMEM258 IGLV1-51 POU1F1 PEX10 PTAFR ENSG00000258674
AC004543.1 LOC124904890 POLR3C CRYBG3 C9orf163 ENSG00000256176 ENSG00000250762 FGL2 RIMBP2 PIH1D1 KIAA1958 GDAP1L1 XIST DBF4B APOBEC3A ENSG00000273184 SPAG4 MAN1A2 ADAMTS18 ZNF668 AC243773.1 SPPL2B SMG9 MBLAC2 CHML
ENSG00000231585 RNU6-1306P MYH14 ENSG00000231728 PAQR9-AS1 AC243571.2 RN7SL370P ADAMTS20 RFX2 TMEM88 NLRC3 MIR3135A USP32 CEBPB ENSG00000283202 RPS17P6 VEGFC ADM CLOCK TPST1 KLHL20 ICE2 SRP72 CYP4F12 MIR125B1
ENSG00000236380 MAVS PPA2 ACD CRTAC1 LACTB2 TFDP2 ENSG00000223429 RB1CC1 MRPL38 ESRRA MTBP PIWIL4-AS1 ENSG00000267768 CEROX1 ENSG00000234636 IGFL3 ENSG00000269243 ADORA3 MSH3 AC010273.3 RNASE3 CES1 GADD45GIP1 PAPLN
HMGCS2 ENSG00000233836 CNTD1 SLC18A2-AS1 ENSG00000250929 PAPOLG NOB1 ENSG00000282728 WWC2-AS1 ENSG00000228750 ACAP3 ENSG00000112541 ENSG00000275693 LOC101928844 FAM117A BTBD10P1 CCDC90B MIR1976 ENSG00000270177 ENSG00000256843 MIR4787 AL121578.3 CMTM6 ATL1 DARS1-AS1
AC027277.2 NIT2 SRRM5 ENSG00000253567 ARG1 AC100775.1 TAT-AS1 PPP1R13L ABCA4 LPO ENSG00000228616 PIN1P1 AL390195.1 UNC5B AL358472.4 VPS13D AC091180.3 RPS23 MTND6P21 PDPR ENSG00000232722 LNX1-AS2 FTL PMPCA PURB
KRABD3 MIR5100 ENSG00000268157 RIBC2 MIR6885 RN7SKP92 SRD5A1 RNMT IFRD2 PELI2 MTUS2 AC012157.2 AC006487.2 MFHAS1 GATAD2B PIP4K2B RBM39P1 ENSG00000267689 ABCA9 MIR3195 ENSG00000259562 APOM RNU7-181P LOC124900432 ADAMTSL5
NR1I2 ENSG00000271040 REV3L ENSG00000262831 MED31 KLHDC7B ENSG00000257512 LGALS8-AS1 ENSG00000237249 QRFPR ENSG00000227379 RNU6-564P MARK1 SPATA8-AS1 TBC1D1 SNX25P1 ENSG00000269711 KCNJ6 WT1 LINC00244 LOC105374768 PON2 NAA15 APOE MPG
CSPG4P13 STAR AC098614.1 ENSG00000230750 ENSG00000180172 C3AR1 RFFL RHOA XPO7 KF456478.1 MIR623 PHYHD1 ENSG00000259370 ENSG00000250850 SYTL1 HS3ST3B1 ENSG00000256343 ARRDC3 EIPR1 DDX19A-DT NLGN1 TUBA4A ENSG00000231207 TIGAR ENSG00000232696
AF241725.1 MB21D2 DPY19L2 PDLIM1 ENSG00000257489 ACKR5 PCYOX1L RASAL1 MZT1 PIK3CA ENSG00000237436 ENSG00000253135 SCAMP1 HOXC5 PLEKHO2 IGLJ5 ZNF414 AL049874.3 LPIN1 NRSN2 AL360268.2 ENSG00000276100 AC114776.1 SERPIND1 CHN2
CLEC4G MIR770 ENSG00000242771 PSMD12P1 ACTBL2 RNU5E-10P AP001062.3 ENSG00000251553 NLRP3 XPO6 GORASP2 ZNF226 FAM178B TOMM70 SUV39H2 AC092611.3 PHC1 PTPN23 NUAK1 ATP6V1C2 ENSG00000217094 ENSG00000256892 SNRPE DEGS2 NOP58
LOC107985020 RPL36P11 AC079447.1 AC138207.1 FOXRED1 SLC35B3 FGF17 ENSG00000255966 VSIG2 ZNF713 NXF3 KCNS1 MIR5689HG SPEF2 RBM15B ENSG00000226664 ENSG00000226987 ENSG00000238290 HCG27 CAPN15 AC008115.3 ZNF540 RN7SL2 NFIC LILRB4
ENSG00000259117 AATF IER3 HIBADH KMO AP3D1 SCGN RIPOR3 SNORD3P1 SUPT5H FARSA BOLA2P3 MIR1193 SNORD56B MINDY1 RNA5SP490 MGST2 MOK AP001172.2 ENSG00000230026 SRRM1 IPMK AC005355.1 LINC02284 SMPD1
ENSG00000253133 WNT10A ENSG00000276530 POLD1 CYTOR LOC100132834 SLC49A3 ANXA2R ZNF470-DT AC004148.1 ENSG00000228827 NDFIP1 BST2 AL358613.2 DNAH3 ENSG00000150526 RUFY1-AS1 PCOLCE HPS6 ENSG00000254843 ENSG00000259657 RNU6-61P GINS3 NOC2LP1 ENSG00000273433
AC110285.6 ENSG00000179082 OSER1 NTN3 SPACA1 MATCAP1 ENSG00000259557 ENSG00000269054 MICA AC027237.4 BMP2K-DT SNTB1 AC020928.2 ABCD3 LRRFIP1 HSPD1P12 TGILR OR5AP2 MIB1 LOC100506274 RPS15AP20 ENSG00000258759 ENSG00000280117 ENSG00000280028 WNT4
EIF2B2 DHX57 USP3-AS1 FDX1 RNU1-76P ATF6 LINC02304 LINC01451 ENSG00000255073 ENSG00000270702 ALG1 LINC00240 ACSBG1 MRPS22 ENSG00000227288 AC004637.1 AC064807.3 DAD1 ENSG00000269622 RPS27AP4 ENSG00000276428 IL38 WBP1 ZNF592 ECRG4
ENSG00000259799 NUP210P1 AFF1 AC103925.1 SBF2 SUGP2 TUBA3FP SNORA7A LINC01812 AL031775.1 AC092720.1 RSPRY1 TPX2 SDAD1 LOC100287792 ETV7 VAV2 ZDHHC2 DUX4L19 FNDC3B ALOX12 LOC105370921 AC010745.3 GULP1 MAGOH-DT
ENSG00000247199 SLCO2A1 MED23 MAP3K8 DMRTB1 CNPPD1 MORC3 AL158151.3 MTFR1L RPL36P7 INPP5B AF106564.1 PLXNA2 WNT5A-AS1 HDGFL2 AC104794.3 AL136987.1 ST6GALNAC6 IL17RB FRMD5 ENSG00000259665 FLG-AS1 CHD9NB GALNT10 TNFAIP1
ENSG00000238279 AC007879.2 AASS ENSG00000274562 LINC00578 LINC02434 AC006357.1 AP001476.1 PRMT2IP USP10 UROS NECAB2 BHLHE22-AS1 MISFA SHISAL1 AQP7 KAT2B RIC8A SLC29A3 GIPC2 APPL1 MIR1183 HNRNPA3 TRIM66 NFKBIB
ENSG00000235151 CHRNB4 GLRX UNC50 SRFBP1 ENSG00000259300 ESYT3 HYLS1 C1orf162 MIR6823 MEGF9 H4C11 RPS2P53 BLVRB H4C16 LOC124904522 ENSG00000270980 PUM3 VIM JMJD1C-AS1 ALX3 PSMD11 ENSG00000226553 CIMIP2C VANGL1
AL049569.1 ENSG00000213707 CAMTA1 ENSG00000243280 ENSG00000254607 MIR378D2HG ING2 RPL21P40 SAPCD2 ENSG00000237139 AKR1C3 SLC41A3 ARHGAP35 WASHC5 RN7SKP160 ADAM15 AC093152.1 LOC124904767 PLEKHM1 MANSC4 RPAIN AL121904.1 ENSG00000228543 ENSG00000279528 C5orf58
WDR24 MUC7 BTNL9 ENSG00000228055 MAPRE3 LYPD5 AKT2 LRRFIP2 ENSG00000232675 GLIS3-AS1 AC090517.2 ENSG00000263620 ENSG00000224680 ZBTB11 SHARPIN LINC01298 COPB1 TM7SF2 CACHD1 USP54 SLC38A8 SMIM23 LINC01395 NCR1 ENSG00000176222
POLDIP2 ENSG00000280262 MYCN AC112187.3 MYH11 HES4 ENSG00000264834 COG7 VWDE ENSG00000280149 ARHGAP31 LRRC40 NEGR1-IT1 SMAD1 ENSG00000260905 MZT2B VKORC1 RN7SKP114 DQX1 LOC124904153 PHYKPL LINGO1 ENSG00000227742 NEURL2 MIR548AL
PNO1 KCNN3 ELF3 FKBP5 ENSG00000228998 MAP4K1 FCHO2 DEF6 RNU6-1039P AL731563.2 ENSG00000212127 LDAH H3P20 CCNYL2 CABYR NOL9 MFAP2 FANCL AC142472.1 ENSG00000281501 MFSD8 AL365436.2 PTPN14 LOC105376588 FOS
EFR3B ENSG00000226400 THPO DCTN5 RNU6-312P SMARCC1 ENSG00000253695 ENSG00000269307 EWSR1 GPATCH1 RAB23 C5AR2 LOC105374524 AC092068.1 AC095057.3 CYSLTR2 ENSG00000250602 ZDHHC19 LINC02743 PFKFB3-AS1 ENSG00000279613 AIFM2 MIR548AW DSC2 PMF1
IGLV11-55 AGFG2 MIMS2 ZNF33B ZNF624 PAG1 HS3ST2 RASGRP4 AC044802.2 LINC01931 PDE7A EXOSC5 ENSG00000172014 ERLEC1 PWP1 LURAP1L-AS1 CERK NKD1 ENSG00000229647 MIR200CHG DPRXP3 DOCK2 CLDN23 AC087749.2 MIA2-AS1
AC110760.1 IL17B LINC00861 MCAT ADGRA3 APLN ADGRG4 ENSG00000279071 NEB PSMD12 DYRK1A ENSG00000236779 ANP32BP1 ENSG00000234349 LOC101928446 PARVB SHCBP1L SERHL2 PXDC1 TMEM9B MPPE1P2 ENSG00000227799 NR1I3 ZNRD2 ECEL1P2
LYSMD4 ENSG00000249149 SPA17 5S_rRNA TDRD5 RAB17 MIR4667 RESP18 PROKR1 RAB39A ARHGAP11B-DT ENSG00000279992 ENSG00000272274 RPS3P5 LYPD4 VWCE ZNF823 PDLIM7 RBSN SOX1-OT SNHG15 MIR4706 LINC02798 ENSG00000259781 ENSG00000225365
ERCC6L CRYGD CATSPERD CSMD2 FOXJ3 ENSG00000270330 NUP133 CDH18 ENSG00000235734 PLPP1 LINC01833 ENSG00000236394 RNA5SP55 UBE2Q1 ENSG00000267348 ENSG00000244723 LRRC4 ENSG00000270775 SNHG20 ONECUT1 MIR216A ENSG00000103472 BYSL ADAMTSL3 LOC400748
PSPH PHF11 RTN1 CELF2 FAM50B ZNF165 PPDPF ULK4 ENSG00000246263 EEF1B2 LOC124904695 AC013509.1 BRINP2 SYNPO2L CMAHP ENSG00000257342 MIR148A ANKRD13C ENSG00000226435 AC137894.1 RN7SL693P TENM4-AS1 SDS ZNF280C GLB1L
NBPF14 TP53TG5 ENSG00000235237 VPS72 ATP4B ZNF488 EVC2 GINS1 EXOC5P1 ENSG00000263958 MIR129-2 SCAMP1-AS1 CAMKK1 ENSG00000225329 CCDC85A ENSG00000228626 ELOVL6 AC018730.1 LOC124900444 SDSL ENSG00000277119 CABLES2 AC090138.1 CENPM RPL7L1P21
ENSG00000254638 STAC2 LSM1 ZNF675 SFTPB CFAP126 CHLSN ENSG00000283355 HEIH RPL7AP57 ENSG00000236182 HEXIM2-AS2 AC012485.1 AC004825.2 ENSG00000276116 ENSG00000270236 RNU6-9 Z93241.1 TPGS1 HLA-L CYGB CDC6 ENSG00000228348 TRIP6 DEPP1
H2AZP7 TMSB10 AC009086.2 MYNN SCNN1G BNIP3P1 ENSG00000241318 RNF157 PACS2 ENSG00000264914 LINC01231 VIRMA SACK1F KIF3AP1 CDYL STT3A ENSG00000236278 ZNF32 MIR1537 SH3KBP1 ZNF571 ENSG00000258411 NUS1 SMYD2 KCNG4
TSACC MBNL3 LINC01513 HSPB2-C11orf52 RTCA NPTX1 ZNF547 HOMER2 TRAJ53 LINC01770 ZNF235 HHIPL1 GRID2IP PCGEM1 IGFBP4 AC013726.1 SCCPDH AP005264.1 ENSG00000257302 S100A9 DAPK3 TSG101 AC006947.1 ABCC4 ZSWIM8-AS1
ENSG00000218682 PPM1L AC008808.1 NDUFB5P1 ENSG00000267334 PTH2 LINC02772 RTEL1 TEAD3 GAS2 CHGB AL117190.2 AGGF1P6 AL158211.3 RHOBTB2-AS1 EHD2 CD4 KCTD1 AC008750.5 ENSG00000204110 AC108134.3 TMEM131L MIR324 LINC01350 SPAG9
ENSG00000268758 FXR2 AC091965.1 CPN1 PXMP2 TMEM147 ZNF511-PRAP1 AL031123.2 ZNF683 ENSG00000233203 PSMD10 H2AC10P PKHD1L1 ENSG00000246898 KCNJ16 LINC03099 ENSG00000230039 MUL1 RN7SL390P TEX13C HACL2 SNORD43 BISPR ENSG00000279212 ENSG00000231154
CHST15 ENSG00000234207 ENSG00000271727 ENSG00000270393 PPP2R5D Y_RNA ABCA1 DOK3 LOC101927822 U62631.1 SYNJ2BP NPM1 TCP11L1 ZNF816 LOC102723335 UBR3 RN7SKP22 CATSPERG TNNT1 FAM66C AP1S1 IGFALS LAMB3 ENSG00000224309 AC124016.2
ENSG00000231743 ENSG00000250750 MACROD2-AS1 MIR27A LINC01503 LINC00612 SH3PXD2A RPE KRTAP29-1 ILF2 SLC46A2 NDUFB1 SAE1 H3C12 TPBGL SIPA1L3 AC090115.1 GBP2 ENSG00000236894 TRIM61 ATL2 B3GALT1 NCBP2L FDX2 FRRS1
LOC102723834 MOAP1 WDR90 JUP HDX TRIM7 GCNT2P1 ENSG00000226803 USP33 RN7SL394P ENSG00000223436 COX6B1P6 ENSG00000266904 RN7SKP212 AL513128.1 SNORD93 ERG MANEAL ENSG00000240777 ZFX-AS1 SERHL LINC02044 KRT18P32 APTX CDH3-AS1
YIPF1 PRDX4 AC010319.3 NAPSB ENSG00000260148 TAF2 DKK3 GJC1 PLPPR5 ENSG00000241573 TCF7L2 RARRES2P5 LYSMD3 ENSG00000250485 LOC105370670 COL6A2 AC078842.1 MON2 ANKRD50 SNORA49 RNA5SP208 ENSG00000255916 LINC01250 AGXT ENSG00000228791
ENSG00000244720 ENSG00000250091 HDAC2 AC025947.1 SYT4 ENSG00000282502 RNA5SP531 ENSG00000213080 ENSG00000230142 ORMDL3 WDR17 PIGS AC012366.1 KRT7 PHGDH ZNF304 ENSG00000279233 EFCAB14-AS1 SMAD1-AS2 WDR45 ENSG00000228415 STX3 LOC101927793 KIF20B CHP2
IQANK1 ENSG00000230647 RNU7-20P SLURP1 RAB11FIP2 MUC12-AS1 ENSG00000226536 EPN1 LOC124900393 IQUB AKIRIN1 LIG3 ENSG00000223935 MT1IP STAP1 SLC52A2 TUT4 ENSG00000228816 RSPH14 ENSG00000281273 MNX1 SPOP PLEKHA5 AC011815.2 ENSG00000261423
OR9G1 METTL15 RXRG STAG3 MSH2-OT1 RIIAD1 SYCP1 AC073842.2 EDF1 ATP11A-AS1 ENSG00000223396 ENSG00000269139 AL441943.2 KBTBD11 MYOM3 ENSG00000248288 SLC35B4 ENSG00000279935 PKD1 NR2F6 RAB2A SNORA50C RBM46 ENSG00000234685 FAM131A
AVP MRPS18A CYP2U1 STEAP1B-AS1 P4HA3-AS1 SLC45A3 LEMD1-AS1 CCDC120 UBE2QL1 ENSG00000224888 LINC01276 PCDHB7 ENSG00000277143 ARHGEF38-IT1 PAFAH2 RHOQ PDLIM3 LINC00452 POLD4 ADCY6 LOC101928266 LOC124904642 CD22 ERVK3-1 SYT15
AC021134.1 TBC1D4 NFIB RN7SL51P RNU6-1252P ZNF252P ENSG00000244381 ENSG00000176700 CMPK2 ENSG00000247735 CHRNA9 AC022874.1 CNOT2 ECPAS EIF3J-DT THOC6 ZBTB43 GIMAP8 C1D AC009139.1 SERBP1 SPMIP4 ATF7-AS1 ENSG00000183929 TIGD4
AC112907.1 ENSG00000240006 SLC35F1 ZNF627 KCNQ1 PTPRE ENSG00000257060 PARP12 GGH MIR3125 LRRC4B ENSG00000230807 ENSG00000257725 MRPS11 ACKR3 STIM1-AS1 SEPTIN4 POLR2L GSDMD RN7SKP134 SHE ENSG00000200304 CXCL3 LCK RNF20
CCND3 RNF186-AS1 PRRT2 AL035691.1 AC021422.1 AC044839.3 ZNF335 ENSG00000283189 DPF3 POLR3A RNU6ATAC IDH3B KDM2A HMSD MFSD2A AC005154.3 POU6F2-AS1 BRPF3 XRCC3 TPPP3 CMTM7 ENSG00000267314 ISY1 TRDV1 AC010618.2
RPL7P17 PLCXD3 NBAS ENSG00000259753 FAM110D TNKS ENSG00000260093 DRGX PRICKLE2-AS3 PPP2R5E SFRP1 ETNK1 GLIPR1L1 AC078852.2 IQGAP3 AC009032.1 AACSP1 CASP9 AC005740.4 MIR4733HG NUP43 ENSG00000218890 EID1 BAG3 RNU6-220P
KRTAP1-4 ESRP1 TXLNG TMEM183AP2 VPS13C ITGA11 AC009955.3 TMSB4XP3 PCSK6 R3HCC1L RN7SL749P AC005586.2 MIR152 GRK2 CSNK2A2 SNX3 IRF2BP1 MOXD2P MIR4674 NCKIPSD XRCC4 SNORD19C AC118754.2 PPIAP51 AL590714.1
ENSG00000253258 TRRAP INTU SLC34A3 ENSG00000258967 HSPA5P1 MIR323B CRAMP1 ENSG00000264193 ENSG00000125514 NVL SLK ENSG00000279075 PYY AL118558.3 RNU6-1034P TMEM147-AS1 SRP14-DT PSEN2 CASP5 TMOD1 AL355140.1 ZNF576 MXD1 LRP5L
MIR4291 ENSG00000237601 MIR3622B ENSG00000259273 AC016876.3 ZDHHC24 ENSG00000259251 RNVU1-1 CENPV TSTD2 ENSG00000257622 AEN ENSG00000239539 DISP1 KRT10 ENSG00000276210 SRP14 RPL6 AL359317.1 MARCHF10-AS1 LOC124904544 ARL2BPP5 MBOAT1 ENSG00000267426 ENSG00000271086
ENSG00000283179 VXN SSR1 RBM23 SELL PAXBP1 PTPN2 CATSPERE LINC02018 ONECUT2 CUTA ENSG00000279300 PPL KCNH1 ENSG00000273908 AC027307.3 APOOP2 RN7SL155P ZAR1 ENSG00000283580 ENSG00000273677 WDR59 MKNK2 CCNA1 AC027644.3
PDGFRL PARP6 ZNF833P UBXN7 ENSG00000233613 CCZ1P1 KCNA1 RBPMS-AS1 B9D1 ITPRID1 SMDT1 ZNF568 TMEM89 ENSG00000200084 ENSG00000249378 ENSG00000267268 TRAM2-AS1 FOXA3 PINLYP XXYLT1-AS2 RNA5SP417 MIR4257 ENSG00000255700 ENSG00000255568 AOPEP
GABRG3 ENSG00000226652 AP002907.1 LINC02751 JSRP1 MIR1-1 ROS1 APOBEC2 IPO4 LOC105375743 METTL5P3 CIDEA COG4 CDC42SE2 AL360181.2 C22orf23 ATOSA ENSG00000226355 NIT1 MIR130AHG MAGEC1 SIVA1 CTSE PFDN1P2 ZBTB33
LOC101928627 RNU6-656P PACRG-AS1 ENSG00000213228 PTPRS FGF3 UBE2D4 C1QTNF6 CASP3 CFAP77 ITGB7 ENSG00000279827 RN7SL789P TEFM PTPN5 FAM86B3P LCORL GART SHMT2 OR8H3 ENSG00000211829 PEX5L PDGFC LINC00921 RN7SKP293
ENSG00000278953 BTRC ENSG00000275997 TRBJ2-2P OR55B1P DLK2 ARAP1 TRPC2 POLG TULP4 ENSG00000203706 RANBP1 SLC37A1 ENSG00000235200 POLR2DP2 CAMK2N2 ENSG00000237092 ASTILCS ENSG00000230005 ADCY7 AC087280.2 KCNA6-AS1 ADCY1 LCN10 ZNF574
SNCA-AS1 TMEM210 ENSG00000268187 FBLIM1 FRYL ENSG00000267550 NAGK PLIN1 ENSG00000254140 LOC100131465 PYDC1 CPNE8 AC121761.2 ENSG00000270726 LPGAT1 NFE4 ACTR1A AC093157.2 MDH1B ENSG00000241456 CHKB-CPT1B ENSG00000214853 CACNA2D1 MIR4314 WIPI1
ENSG00000244479 ENSG00000272205 HNRNPKP3 KCNC2 ENSG00000245958 S100A11 CTNND2 EPOP AAMP ZBTB42 AC117498.1 SMAGP RNU1-1 RN7SL824P SPATA13 PIP5KL1 PIK3CB ENSG00000258425 SPHK1 CRTC1 CEP41 TMEM128 OPA1 AC092958.2 ENSG00000242613
AC083801.2 TMEM70 PRTFDC1 SOD1P1 PAX9 FSCN1 TGFBR2 CRKL DROSHA ENSG00000224723 CRIP1 LCN15 ARAP2-AS1 ACSL4 ENSG00000226767 PNMA3 RABGAP1 FGF12-AS2 AC026765.2 ALG10 FHDC1 NMI LOC100419783 SLC6A4 ENSG00000237646
ENSG00000198211 ENSG00000249764 GJB3 BMERB1 RN7SKP235 AC026979.3 USP39 RWDD3 USP14 LOC100130268 AC017048.3 RPP21 TTK ZNF543 SARS1 SLC25A5P5 PCDH18 HAGH ORAI1 ITPK1 AC005162.2 ENSG00000253543 KCNC3 AC093534.2 AL359710.1
POMZP3 GAL AP002478.2 ENSG00000271573 ENSG00000272297 SCDAL AC104129.1 CEP104 ENSG00000259404 SNORD3J GPR55 LSM3 PSMA2 KLHL26 CILP ENSG00000270136 ZC2HC1A ENSG00000231310 RRAD ARHGDIG KBTBD6-DT LINC01162 GFER GIT1 AC009063.3
VANGL2 NECAB3 TRGV5 ENSG00000254010 ZFP30 LRRD1 RGS10 ENSG00000235968 GSG1L2 IPO13 CORO6 DDX24 PLEKHJ1 SNRPD3 GBA1LP OPRL1 LRR1 KREMEN2 ENSG00000259867 KRT8P5 AC010735.2 KCTD21 AL358790.1 ENSG00000232768 SAT2
MYOZ2 TLX1NB AC138811.1 MIR95 DCUN1D3 ENSG00000227248 LOC105374428 AHCYP7 LOC101927188 ENSG00000262097 RSL24D1 MRPS10 IGFBP3 TRAJ51 RIPK3 SYNCRIP ENSG00000272721 C14orf132 AC004080.2 KLHDC1 ENSG00000279865 DNAH17 SLC25A28 ENSG00000266373 TRAV10
AL158801.3 AJ239318.1 SIAH2 VCP CCT2 UBE2A RNU6-527P HSP90AA1 SFXN1 SLC11A2 APP TM4SF19 LINC00304 ESR2 ENSG00000231906 ZNF583 PFDN4 PPP2R3C HNRNPA3P16 ENSG00000236540 IP6K3 KAZN ENSG00000228132 PTPN23-DT FCRL5
METTL5 AL358472.3 RSPH9 TRAJ57 ENSG00000125695 PBRM1 PREP AL357673.2 VPS53 CCNB1IP1 NEUROD1 RNU6ATAC34P PRR5L MEX3C VPS4B RNA5SP375 NOSTRIN AC005954.2 RCC1L GREM1 LOXL2 BCDIN3D-AS1 MIPEP AC006027.1 KAZALD1-DT
ULBP2 ZNF415 ST8SIA5-DT TIFAB RPS28 CCDC192 CLMN RNA5SP20 RPL17P39 AC022146.2 LOH12CR2 ENSG00000237874 ARHGEF26 IGLV3-32 IL2RB ENSG00000223968 GID8 MIR6846 KLC3 AL512347.1 MC4R FNTB TMUB1 AC092140.2 SETX
ADISSP ENTREP1 MAL2 TCTA EBAG9 SVIL-AS1 GRIN3B ENSG00000142539 CHDH SNORD17 GNA14 ENSG00000235083 CHCT1 AL390961.2 TFEB ENSG00000163602 TIMMDC1 IMPG1 LINC01115 SDHAF1 MRPS2 SOWAHD LINC00472 ENSG00000267371 GPCPD1
CRLF1 RNPS1 NIPSNAP3A CD46P1 ERN1 ADD3-AS1 ENSG00000247699 MAGEB6 EHBP1 MAN1B1 AC008840.1 LOC107986178 P2RX5 ANKRD34B USP28 ENSG00000278905 ENSG00000227160 SSBP3P5 ENSG00000227406 ENSG00000198106 ADCK2 CELF4 ENSG00000257477 H2BC26 SYN3
ENSG00000213120 DVL1 AC007403.1 HOXA7 ENSG00000254727 RPL17 TICAM2 ENSG00000275069 EXOC8 ENSG00000234261 ENSG00000261190 TMEM235 ATP2B4 ERICH1 ENSG00000279122 CATSPERH MIR3934 MYL9 SMTNL1 ENSG00000238188 GMEB2 LOC124904580 RNY3P11 PTPN7 ENSG00000256948
AC022784.3 ENSG00000232098 ZDHHC11B TMEM126B LRRCC1 LEF1-AS1 DENND2B EPB41L4A SCAANT1 ENSG00000228709 SRP14P2 NALF1 SH3RF2 PBXIP1 ENSG00000244300 DHX58 LOC124905170 MIR874 ENSG00000236269 ARPC3 KCNH3 PSMD14 TGIF2-RAB5IF ACAD8 NKIRAS2
ENSG00000258186 FDXR AP000864.1 TUBB1 PHACTR2-AS1 TDRD12 VEZT IGF2BP1 ATP7B PGAP4 ENSG00000228438 SMC1B AMPD3 FCN2 ENSG00000272546 CERS1 LOC105371335 DBT FBXW4 ELSPBP1 GGCTP1 PRPF38B FRMD8 ZACN SLC39A14
EPHA1 ENSG00000264589 IGFN1 CCT4 NOP53 ENSG00000270252 AP001628.2 ENSG00000243810 ITIH6 MRAP FANCG TBCCD1 AC019131.1 U62317.1 KALRN NUDT5 AC135782.2 ZNF142 CRADD ENSG00000188850 PON3 SNX12 ENSG00000232104 CFP DDX42
AC018653.1 ENSG00000244510 KIAA1549L SIRT6 TRIM32 MARCHF11 TRMT10B ENSG00000254699 ARRB2 ENSG00000231856 ENSG00000241572 CRYBA4 ENSG00000280239 RPL31P24 SPACA5 IFI27L2 ENSG00000279068 MEGF11 CDKN2A ENSG00000211676 CNGB1 GPLD1 AC083841.3 CROCC NOL4L-DT
GRIP1 PTPN20 ZNF75A ENSG00000230820 PARP8 ENSG00000279447 AC090409.1 SMPD2 THAP10 MYO5C DRAM2 AK4 RPL34P4 ENSG00000260650 THRAP3 REXO4 AL034548.1 C17orf113 CCNQ AL121885.1 RNU6-553P TSC22D2 ABAT ADAMTS7P1 GRM5
ARHGEF17 ENSG00000262294 WASH3P SLC5A6 KCNK17 LOC100132078 SLCO4A1-AS1 TMEM98 AC020551.1 AP001267.4 ENSG00000257129 YIPF7 ENSG00000230865 TMIGD3 AC026368.1 RREB1 AC093117.1 UGT2B7 EPS15 AL160313.1 TMEM255B NCKAP5-AS1 RNA5SP97 MIR22HG ARRDC1-AS1
ISLR2 RASSF5 PIBF1 ENSG00000267952 RPL13A PLA2G6 CYBB GAD1 PPIL1 ISG20L2 ZNF738 RAB35-AS1 SNAP25 SLC27A6 SLN DEFA11P PARD3B MIR4665 ENSG00000251396 ATXN8OS POLR2J4 SPATA31D5P EBPL ENSG00000237259 ESPL1
FRAT1 FZR1 ENSG00000248641 LOC124900204 AC074212.1 R3HDM4 LGI4 ABHD14A SLC25A36 SEC23IP SERPINA2 PLA2G3 DNMT3B PDIK1L CNIH1 IDNK ABTB3 SNRPB JAK3 SLC25A31 AC104066.3 SDCCAG8 CIMAP1B RXRB ENSG00000270976
VAT1 PRDX6 CYB5R2 RNU2-6P TPTE2-AS1 TMCC2 PCNX2 LOC124902629 ARNT MDGA1 NDUFB4P6 ENSG00000227776 ANXA2R-AS1 ENSG00000279019 HS1BP3-IT1 SLC2A9-AS1 RNU6-643P ENSG00000263551 ENSG00000181135 PSEN1 GTF2IP12 PLCXD1 GFOD1 MRPL34 INSM1
LINC01484 WDR70 USH1C ITM2B LSM14A ENSG00000279538 VWA8 ENSG00000063587 RNF213 PLA2G15 H3P43 GAS1 PHF8 MIDEAS-AS1 ENSG00000280225 MCTS2 CYP27C1 C19orf33 IL10 RNASEH2B ENSG00000258590 PHEX-AS1 NRG3 LINC01205 AL021578.1
LOC105374328 TSPEAR MIR3185 ANKRD46 GLUD2 COL23A1 THAP8 MTX1 ZNF792 SLC9A1 AL355537.1 ELOVL2-AS1 SNRPA1 AC092117.1 RNA5SP244 ENSG00000236714 HES6 OTX1 AC007036.3 GSTO2 TOP1 ENSG00000233766 RNY4P37 WDR82 BICDL2
CRK PLEKHH3 ALB ENSG00000279407 ZNF593 ZNF724 VRTN PFKFB2 SEC14L1 LOC100129589 ENSG00000271192 BET1 EEPD1 LINC00942 ENSG00000279945 FXYD6 LINC02481 ENSG00000250238 ENSG00000151067 MIR377 ENSG00000279369 ENSG00000254406 CASR ATF2 HIVEP1
LOC102724323 DNAJB4 ENSG00000271099 MAGI3 SMARCAD1-DT SYNE1 ENSG00000228685 AC134772.1
